Organism: Homo sapiens
Source: Human Phenotype Ontology gene annotations

Genes with this phenotype in their diseases (2):
- KIF22 (kinesin family member 22): spondyloepimetaphyseal dysplasia with multiple dislocations (OMIM:603546)
- COL2A1 (collagen type II alpha 1 chain): Kniest dysplasia (ORPHA:485, occasional)

Phenotype: Delayed patellar ossification
Formation of bone in the patella later than normal.
Identifier: HP:0006454
Synonyms: Delayed patellae ossification
Parent terms: is a Abnormal patella morphology; is a Abnormal enchondral ossification
